OGG1 (8-oxoguanine DNA glycosylase) (part 3 of 3)
Homo sapiens, TFLink, small- and large-scale evidence

Targets, continued:
PTPRS PTPRU PTRH1 PTRHD1 PTTG1 PTTG1IP PUDP PUM1 PUM2 PURA PUS1 PUS7L PVALB PVALEF PVR PWP1 PWWP3A PXDC1 PXDN PXDNL PXN PXT1 PXYLP1 PYCARD PYCR1
PYCR2 PYDC1 PYGB PYGM PYGO2 PYM1 PYROXD1 PYY QARS1 QNG1 QPCT QPRT QRFP QRFPR QRICH2 QRSL1 QSOX2 QTGAL QTRT1 R3HCC1 R3HCC1L R3HDM4 R3HDML RAB11A RAB11FIP2
RAB11FIP3 RAB11FIP4 RAB11FIP5 RAB12 RAB17 RAB18 RAB23 RAB26 RAB27B RAB28 RAB29 RAB2B RAB32 RAB33B RAB34 RAB35 RAB37 RAB39B RAB3A RAB3C RAB3D RAB3GAP1 RAB3GAP2 RAB3IL1 RAB40AL
RAB40B RAB40C RAB41 RAB43 RAB4B RAB5A RAB5B RAB5C RAB6A RAB6B RAB8A RAB9A RABAC1 RABEP2 RABGAP1L RABGEF1 RABIF RABL2B RABL6 RAC2 RAC3 RACGAP1 RAD1 RAD17 RAD21L1
RAD23A RAD23B RAD50 RAD51 RAD51C RAD51D RAD52 RAD9A RADIL RADX RAE1 RAET1G RAET1L RAG1 RAI1 RAI14 RALA RALB RALBP1 RALGAPA1 RALGDS RALGPS1 RALGPS2 RALY RAMP1
RAMP2 RANBP1 RANBP10 RANBP17 RANBP2 RANBP3 RANGAP1 RANGRF RAP1GAP RAP1GAP2 RAP1GDS1 RAP2B RAP2C RAPGEF1 RAPGEF2 RAPGEF3 RAPGEF4 RAPGEFL1 RAPSN RARA RARG RARRES1 RARRES2 RARS2 RASA1
RASA3 RASAL1 RASAL3 RASD1 RASD2 RASEF RASGEF1A RASGEF1B RASGEF1C RASGRF1 RASGRP1 RASGRP2 RASIP1 RASL10A RASL10B RASL11A RASL12 RASSF1 RASSF10 RASSF4 RASSF5 RASSF6 RASSF7 RAVER1 RAVER2
RAX RAX2 RBAK RBAK-RBAKDN RBBP4 RBBP6 RBBP7 RBBP8 RBCK1 RBFA RBFOX1 RBFOX3 RBKS RBL1 RBL2 RBM10 RBM14 RBM15 RBM18 RBM20 RBM22 RBM24 RBM3 RBM33 RBM34
RBM41 RBM42 RBM44 RBM45 RBM46 RBM47 RBM48 RBM4B RBM5 RBM6 RBMS3 RBMX RBMX2 RBMXL2 RBP1 RBP4 RBP5 RBPJ RBPJL RBPMS RBSN RC3H1 RCAN1 RCAN2 RCBTB2
RCC1 RCC2 RCCD1 RCE1 RCN1 RCN3 RCOR2 RCOR3 RDH10 RDH13 RDH5 REC114 REC8 RECK RECQL RECQL4 RECQL5 REDIC1 REEP1 REEP4 REEP5 REEP6 REL RELA RELL1
RELL2 RELN RELT REN RENBP REPIN1 REPS1 RER1 RERE RERG RESF1 RESP18 RET RETREG2 RETREG3 REX1BD REXO1 REXO2 REXO4 REXO5 RFC1 RFC2 RFC4 RFC5 RFESD
RFK RFNG RFPL2 RFPL3S RFTN1 RFWD3 RFX1 RFX2 RFX3 RFX6 RFX8 RFXANK RGCC RGL1 RGL2 RGL3 RGMA RGN RGPD1 RGPD2 RGPD3 RGPD4 RGPD8 RGR RGS10
RGS11 RGS12 RGS14 RGS16 RGS17 RGS19 RGS2 RGS20 RGS22 RGS3 RGS6 RGS7 RGS7BP RGS9 RGS9BP RHBDD1 RHBDD2 RHBDD3 RHBDF1 RHBDF2 RHBDL2 RHBDL3 RHBG RHCG RHEB
RHEBL1 RHOA RHOB RHOBTB1 RHOBTB2 RHOBTB3 RHOC RHOF RHOG RHOT2 RHOU RHPN2 RIBC1 RIBC2 RIC3 RIC8A RIC8B RICTOR RIF1 RIIAD1 RILP RILPL2 RIMKLA RIMKLB RIMS1
RIMS2 RIN1 RIN3 RING1 RINL RINT1 RIOK1 RIOX1 RIPK1 RIPOR1 RIPOR3 RIPPLY2 RIPPLY3 RITA1 RLF RLIG1 RLN3 RMC1 RMDN1 RMDN2 RMDN3 RMI1 RMI2 RMND1 RMND5B
RMP64 RNASE10 RNASE11 RNASE4 RNASEH1 RNASEH2A RNASEH2C RNASEK RNASEK-C17orf49 RNASET2 RND3 RNF10 RNF111 RNF112 RNF113A RNF113B RNF123 RNF125 RNF126 RNF128 RNF130 RNF135 RNF138 RNF14 RNF144A
RNF145 RNF150 RNF157 RNF166 RNF167 RNF17 RNF170 RNF183 RNF187 RNF19A RNF2 RNF207 RNF212 RNF213 RNF215 RNF216 RNF217 RNF220 RNF223 RNF224 RNF225 RNF227 RNF31 RNF32 RNF4
RNF40 RNF44 RNF6 RNF8 RNFT2 RNGTT RNH1 RNLS RNMT RNPEP RNPEPL1 RNPS1 RO60 ROBO1 ROBO2 ROBO3 ROBO4 ROCK1 ROGDI ROM1 ROPN1L ROR1 ROR2 RORC RP2
RPA1 RPAIN RPAP2 RPGR RPGRIP1 RPH3A RPH3AL RPL10 RPL12 RPL13 RPL13A RPL15 RPL17 RPL17-C18orf32 RPL18A RPL19 RPL22 RPL23A RPL26 RPL28 RPL3 RPL31 RPL36 RPL36AL RPL37A
RPL39 RPL3L RPL6 RPL7 RPL7A RPL8 RPLP0 RPLP1 RPLP2 RPP25 RPP38 RPP40 RPRD1B RPRD2 RPRML RPS10 RPS10-NUDT3 RPS15 RPS15A RPS16 RPS17 RPS18 RPS19BP1 RPS2 RPS20
RPS21 RPS23 RPS27A RPS27L RPS28 RPS29 RPS3 RPS3A RPS4X RPS5 RPS6KA1 RPS6KA2 RPS6KA3 RPS6KA4 RPS6KA5 RPS6KA6 RPS6KB2 RPS6KC1 RPS6KL1 RPS7 RPS8 RPTOR RPUSD1 RPUSD3 RRAD
RRAGB RRAGD RRBP1 RREB1 RRM2 RRM2B RRN3 RRP12 RRP1B RRP8 RRP9 RSAD1 RSAD2 RSBN1L RSL1D1 RSPH1 RSPH14 RSPH3 RSPH6A RSPH9 RSPO1 RSPO2 RSPO3 RSPO4 RSPRY1
RSRC1 RSRP1 RTCA RTEL1 RTEL1-TNFRSF6B RTKN RTKN2 RTL10 RTL5 RTL8A RTL8B RTL8C RTN1 RTN2 RTN4 RTN4IP1 RTN4R RTN4RL1 RTP4 RTP5 RTRAF RTTN RUBCN RUBCNL RUFY1
RUNDC1 RUNDC3A RUNDC3B RUNX1 RUNX2 RUNX3 RUSC1 RUSC2 RUSF1 RUVBL2 RWDD2A RWDD3 RXFP3 RXRA RYR1 RYR2 RYR3 S100A10 S100A11 S100A16 S100B S100Z S1PR1 S1PR3 S1PR4
S1PR5 SAAL1 SACK1A SACK1B SACK1C SACK1E SACK1F SACK1G SACK1H SACM1L SACS SAE1 SAFB SAFB2 SALL1 SALL3 SALL4 SAMD11 SAMD13 SAMD14 SAMD15 SAMD3 SAMD4A SAMD4B SAMD5
SAMD8 SAMM50 SAP130 SAP25 SAP30BP SAPCD1 SAPCD2 SARAF SARDH SARM1 SARS2 SART1 SAT1 SATB2 SAXO1 SAXO2 SAXO5 SAXO6 SAYSD1 SBDS SBF1 SBF2 SBK2 SBNO2 SCAF1
SCAF4 SCAF8 SCAMP1 SCAMP2 SCAMP4 SCAND3 SCAPER SCARA3 SCARB1 SCARF1 SCARF2 SCD SCD5 SCFD1 SCGB3A1 SCGN SCHIP1 SCIN SCLY SCMH1 SCN11A SCN1B SCN3B SCN4A SCN4B
SCN5A SCN9A SCNN1A SCNN1B SCNN1D SCO2 SCP2 SCRIB SCRN1 SCRN2 SCTR SCUBE1 SCUBE3 SDC1 SDC3 SDCCAG8 SDE2 SDF4 SDHA SDHAF1 SDHAF2 SDHD SDK1 SDK2 SDR39U1
SDR42E1 SEC11A SEC11C SEC13 SEC14L1 SEC14L2 SEC14L4 SEC14L5 SEC16A SEC22A SEC22B SEC22C SEC23A SEC31A SEC61A1 SEC61A2 SEC61B SECISBP2L SECTM1 SEL1L SEL1L3 SELENBP1 SELENOF SELENOM SELENON
SELENOO SELENOS SELENOV SELENOW SEMA3B SEMA4A SEMA4B SEMA4C SEMA4D SEMA4F SEMA4G SEMA5A SEMA6B SEMA6C SEMA6D SEMA7A SENP1 SENP3 SENP3-EIF4A1 SENP6 SENP8 SEPHS1 SEPSECS SEPTIN1 SEPTIN10
SEPTIN11 SEPTIN2 SEPTIN3 SEPTIN4 SEPTIN5 SEPTIN6 SEPTIN8 SEPTIN9 SERAC1 SERBP1 SERF2 SERGEF SERHL2 SERINC2 SERP1 SERP2 SERPINA5 SERPINB1 SERPINB5 SERPINB6 SERPINB8 SERPINB9 SERPINE2 SERPINF1 SERPINH1
SERTAD2 SERTAD3 SESN1 SETBP1 SETD1A SETD1B SETD2 SETD3 SETD4 SETD5 SETD6 SETD7 SETD9 SETDB1 SETDB2 SF3A1 SF3A2 SF3B2 SF3B6 SFI1 SFMBT1 SFMBT2 SFRP4 SFSWAP SFT2D1
SFT2D3 SFTA2 SFTA3 SFTPB SFTPD SFXN2 SFXN3 SFXN4 SFXN5 SGCA SGCE SGF29 SGIP1 SGK1 SGK3 SGMS1 SGO2 SGPL1 SGSH SGSM1 SGSM2 SGSM3 SGTB SH2B1 SH2B2
SH2B3 SH2D2A SH2D3A SH2D3C SH2D5 SH2D6 SH2D7 SH3BGR SH3BGRL SH3BGRL3 SH3BP1 SH3BP2 SH3BP4 SH3GL2 SH3GLB1 SH3GLB2 SH3KBP1 SH3PXD2B SH3RF1 SH3RF3 SH3TC1 SH3YL1 SHANK1 SHANK2 SHANK3
SHARPIN SHC2 SHC3 SHC4 SHCBP1L SHE SHF SHFL SHH SHISA2 SHISA3 SHISA4 SHISA5 SHISA6 SHISA8 SHISA9 SHISAL1 SHISAL2A SHISAL2B SHKBP1 SHLD1 SHMT1 SHOC1 SHOC2 SHOX
SHOX2 SHPK SHQ1 SHROOM1 SHROOM2 SHROOM4 SIAH1 SIDT2 SIGIRR SIGLEC1 SIGLEC10 SIGLEC11 SIGLEC15 SIGLECL1 SIGMAR1 SIK3 SIKE1 SIL1 SIM1 SIM2 SIN3A SIN3B SINHCAF SIPA1 SIPA1L1
SIPA1L3 SIRAL2 SIRT1 SIRT2 SIRT3 SIRT5 SIRT6 SIRT7 SIVA1 SIX1 SIX2 SIX3 SIX4 SKA1 SKA3 SKAP1 SKI SKIC2 SKIC3 SKIC8 SKIDA1 SKIL SKOR1 SKOR2 SKP1
SKP2 SLC10A3 SLC10A7 SLC11A2 SLC12A2 SLC12A4 SLC12A5 SLC12A7 SLC12A9 SLC13A3 SLC13A5 SLC15A3 SLC15A4 SLC16A1 SLC16A12 SLC16A14 SLC16A2 SLC16A3 SLC16A5 SLC16A6 SLC16A7 SLC16A8 SLC16A9 SLC17A3 SLC17A5
SLC17A7 SLC17A9 SLC18A3 SLC18B1 SLC19A1 SLC19A3 SLC1A2 SLC1A4 SLC1A5 SLC1A6 SLC1A7 SLC20A1 SLC22A11 SLC22A12 SLC22A16 SLC22A17 SLC22A2 SLC22A23 SLC22A3 SLC22A31 SLC22A4 SLC22A5 SLC22A6 SLC22A8 SLC24A1
SLC24A3 SLC24A4 SLC25A1 SLC25A10 SLC25A11 SLC25A12 SLC25A13 SLC25A14 SLC25A18 SLC25A19 SLC25A2 SLC25A20 SLC25A21 SLC25A22 SLC25A23 SLC25A24 SLC25A28 SLC25A29 SLC25A3 SLC25A31 SLC25A32 SLC25A34 SLC25A35 SLC25A36 SLC25A39
SLC25A4 SLC25A45 SLC25A46 SLC25A48 SLC25A5 SLC25A51 SLC25A52 SLC25A53 SLC25A6 SLC26A1 SLC26A10P SLC26A11 SLC26A2 SLC26A4 SLC26A6 SLC26A8 SLC27A1 SLC27A2 SLC27A3 SLC27A5 SLC27A6 SLC29A1 SLC29A2 SLC29A4 SLC2A1
SLC2A11 SLC2A14 SLC2A4 SLC2A4RG SLC2A5 SLC2A6 SLC2A8 SLC30A1 SLC30A2 SLC30A3 SLC30A4 SLC30A5 SLC30A8 SLC32A1 SLC33A2 SLC34A2 SLC34A3 SLC35A1 SLC35A2 SLC35A4 SLC35B1 SLC35B2 SLC35B3 SLC35C1 SLC35D1
SLC35D3 SLC35D4 SLC35E1 SLC35E4 SLC35F2 SLC35F3 SLC35F4 SLC35G3 SLC35G4 SLC35G5 SLC35G6 SLC35H1 SLC36A1 SLC37A1 SLC38A1 SLC38A10 SLC38A11 SLC38A12 SLC38A2 SLC38A4 SLC38A5 SLC38A7 SLC38A8 SLC38A9 SLC39A11
SLC39A12 SLC39A13 SLC39A14 SLC39A4 SLC39A6 SLC39A9 SLC3A2 SLC41A1 SLC41A3 SLC43A1 SLC43A2 SLC43A3 SLC44A2 SLC44A3 SLC44A4 SLC45A1 SLC45A2 SLC45A3 SLC45A4 SLC46A1 SLC46A2 SLC47A1 SLC47A2 SLC48A1 SLC4A1
SLC4A10 SLC4A11 SLC4A2 SLC4A3 SLC4A5 SLC4A8 SLC51A SLC52A1 SLC52A2 SLC5A1 SLC5A10 SLC5A2 SLC5A3 SLC5A6 SLC5A7 SLC60A1 SLC66A1 SLC66A1LP SLC66A2 SLC66A3 SLC67A1 SLC67A1-AS SLC67A2 SLC68A1 SLC6A12
SLC6A15 SLC6A16 SLC6A17 SLC6A18 SLC6A19 SLC6A20 SLC6A3 SLC6A4 SLC6A6 SLC6A7 SLC6A8 SLC6A9 SLC75A1 SLC7A10 SLC7A3 SLC7A4 SLC7A5 SLC7A6 SLC7A6OS SLC7A7 SLC7A8 SLC7A9 SLC8A2 SLC8A3 SLC8B1
SLC9A1 SLC9A2 SLC9A3 SLC9A5 SLC9A6 SLC9A7 SLC9B2 SLC9D1 SLCO2B1 SLCO3A1 SLCO4A1 SLCO4C1 SLCO5A1 SLCO6A1 SLFN11 SLFN13 SLFN5 SLIT1 SLIT2 SLIT3 SLITRK2 SLITRK4 SLITRK5 SLK SLMAP
SLU7 SLX9 SMAD2 SMAD3 SMAD4 SMAD6 SMAD7 SMAGP SMAP1 SMAP2 SMARCA1 SMARCA2 SMARCA4 SMARCAD1 SMARCAL1 SMARCB1 SMARCC1 SMARCD1 SMARCD2 SMARCD3 SMARCE1 SMC1A SMC1B SMC3 SMC4
SMC6 SMCHD1 SMCO4 SMCR8 SMDT1 SMG1 SMG5 SMG6 SMG7 SMG9 SMIM1 SMIM10L1 SMIM10L2A SMIM10L2B SMIM13 SMIM14 SMIM15 SMIM17 SMIM22 SMIM24 SMIM29 SMIM32 SMIM36 SMIM43 SMIM7
SMIM8 SMO SMOC2 SMOX SMPD1 SMPD2 SMPD3 SMPD4 SMS SMTN SMTNL2 SMU1 SMUG1 SMYD4 SMYD5 SNAI2 SNAP29 SNAP47 SNAP91 SNAPC3 SNAPC4 SNAPC5 SNAPIN SNCA SND1
SNED1 SNORC SNRNP200 SNRNP25 SNRNP40 SNRNP70 SNRPA SNRPA1 SNRPD1 SNRPD2 SNRPD3 SNRPG SNRPN SNTB1 SNTB2 SNTG1 SNTG2 SNU13 SNUPN SNURF SNX1 SNX11 SNX13 SNX14 SNX16
SNX17 SNX19 SNX2 SNX21 SNX22 SNX24 SNX3 SNX32 SNX33 SNX5 SNX6 SNX7 SNX8 SNX9 SOAT1 SOAT2 SOBP SOCS1 SOCS2 SOCS3 SOCS4 SOCS6 SOCS7 SOD1 SOD2
SOHLH2 SON SORBS1 SORBS3 SORCS2 SORT1 SOS1 SOS2 SOWAHD SOX10 SOX13 SOX18 SOX3 SOX30 SOX9 SP100 SP140L SP2 SP3 SP4 SP5 SP9 SPA17 SPACA1 SPACA5
SPACA6 SPACA9 SPAG1 SPAG16 SPAG4 SPAG5 SPAG6 SPAG7 SPATA13 SPATA16 SPATA17 SPATA20 SPATA22 SPATA32 SPATA33 SPATA6L SPATA7 SPATC1 SPATS1 SPATS2 SPC24 SPCS1 SPDYA SPDYC SPECC1
SPEG SPEM1 SPESP1 SPG11 SPG21 SPG7 SPHK1 SPHK2 SPHKAP SPI1 SPIB SPIDR SPIN1 SPIN2A SPIN2B SPIN3 SPIN4 SPINDOC SPINK2 SPINT1 SPINT2 SPIRE1 SPIRE2 SPMAP2 SPMIP4
SPMIP5 SPMIP6 SPMIP8 SPNS1 SPNS2 SPNS3 SPO11 SPOCD1 SPOCK1 SPON2 SPOP SPOUT1 SPPL2B SPPL3 SPR SPRED1 SPRED3 SPRTN SPRY1 SPRY2 SPRY4 SPRYD3 SPRYD4 SPRYD7 SPSB1
SPSB3 SPSB4 SPTAN1 SPTB SPTBN2 SPTBN4 SPTBN5 SPTLC2 SPTSSB SPTY2D1 SPX SQOR SQSTM1 SRA1 SRC SRCAP SRCIN1 SRD5A2 SREBF1 SREK1 SRGAP1 SRI SRL SRM SRMS
SRP14 SRP19 SRP68 SRP9 SRPK1 SRPK3 SRPRB SRR SRRD SRRM1 SRRM2 SRRM3 SRRM4 SRRT SRSF1 SRSF10 SRSF11 SRSF12 SRSF2 SRSF3 SRSF5 SRSF8 SRSF9 SS18 SS18L1
SS18L2 SSBP2 SSBP3 SSBP4 SSC5D SSH1 SSH2 SSH3 SSNA1 SSPN SSPOP SSR3 SSR4 SSRP1 SST SSTR3 SSTR5 SSU72 SSUH2 SSX2IP ST13 ST14 ST18 ST3GAL1 ST3GAL2
ST3GAL6 ST6GAL2 ST6GALNAC1 ST6GALNAC2 ST6GALNAC4 ST6GALNAC5 ST6GALNAC6 ST7L ST8SIA1 ST8SIA2 ST8SIA5 ST8SIA6 STAB1 STAB2 STAC STAC2 STAG2 STAG3 STAM2 STAMBP STAMBPL1 STAP2 STARD10 STARD13 STARD3
STARD5 STARD6 STARD7 STARD8 STAT1 STAT3 STAT5A STAT5B STAT6 STC1 STC2 STEAP1 STEAP1B STEAP2 STEAP4 STIM1 STING1 STIP1 STK10 STK11 STK11IP STK16 STK17B STK24 STK25
STK26 STK31 STK32A STK32C STK33 STK35 STK4 STKLD1 STMN1 STMN3 STMND1 STMP1 STN1 STOML1 STOX1 STOX2 STPG1 STPG4 STRA6 STRADA STRADB STRBP STRIP2 STRN4 STT3B
STUB1 STX10 STX11 STX16 STX16-NPEPL1 STX18 STX1B STX3 STX4 STX5 STX8 STXBP1 STXBP2 STXBP3 STXBP4 STXBP5 STXBP5L STXBP6 STYXL1 SUB1 SUCLA2 SUCLG1 SUGCT SUGP1 SUGP2
SULF1 SULF2 SULT1A1 SULT2B1 SULT6B1 SUMF1 SUMF2 SUMO1 SUMO3 SUN1 SUN2 SUOX SUPT3H SUPT5H SUPV3L1 SURF1 SURF2 SURF4 SUSD2 SUSD4 SUSD5 SUV39H1 SUV39H2 SV2B SV2C
SVIL SVIP SVOP SVOPL SWI5 SWT1 SYAP1 SYBU SYCE1 SYCE1L SYCE2 SYCN SYCP1 SYCP2 SYCP3 SYDE1 SYDE2 SYMPK SYN1 SYN3 SYNC SYNCRIP SYNDIG1L SYNE1 SYNE2
SYNE4 SYNGR1 SYNGR2 SYNGR3 SYNGR4 SYNJ1 SYNJ2 SYNPO SYNPO2 SYNPO2L SYNPR SYNRG SYP SYPL2 SYS1 SYS1-DBNDD2 SYT1 SYT10 SYT13 SYT16 SYT17 SYT2 SYT3 SYT5 SYT6
SYT7 SYT8 SYT9 SYTL1 SYTL2 SYTL4 SYVN1 SZRD1 TAB1 TAB2 TAB3 TAC1 TACC1 TACC2 TACC3 TACR1 TACR2 TADA2B TADA3 TAF1 TAF12 TAF15 TAF1B TAF1C TAF1D
TAF3 TAF4 TAF4B TAF5L TAF6 TAF7 TAF7L TAF9 TAF9B TAFA5 TAFAZZIN TAGLN2 TAL1 TALDO1 TAMALIN TANGO2 TANGO6 TAOK1 TAOK2 TAP1 TAP2 TAPBP TAPBPL TARBP1 TARBP2
TARDBP TARS3 TAS1R3 TASL TASOR2 TAX1BP1 TAX1BP3 TBC1D1 TBC1D10A TBC1D10B TBC1D10C TBC1D12 TBC1D14 TBC1D16 TBC1D17 TBC1D2 TBC1D22A TBC1D22B TBC1D24 TBC1D25 TBC1D29P TBC1D2B TBC1D30 TBC1D31 TBC1D32
TBC1D7 TBC1D8 TBC1D8B TBC1D9 TBC1D9B TBCB TBCC TBCCD1 TBCD TBCK TBK1 TBKBP1 TBL1XR1 TBL3 TBP TBPL1 TBPL2 TBR1 TBX1 TBX10 TBX15 TBX18 TBX2 TBX20 TBX3
TBX4 TBX5 TBX6 TBXA2R TBXAS1 TBXT TCAF1 TCAIM TCAP TCEA2 TCEA3 TCEANC TCERG1 TCERG1L TCF12 TCF15 TCF19 TCF20 TCF24 TCF25 TCF3 TCF4 TCF7 TCF7L1 TCIRG1
TCL1A TCOF1 TCP1 TCP10L TCP11 TCP11L1 TCP11L2 TCTA TCTN1 TCTN2 TDP2 TDRD1 TDRD10 TDRD12 TDRD15 TDRD5 TDRD6 TDRKH TEAD2 TEAD3 TEAD4 TECPR1 TECPR2 TECR TEDC1
TEDC2 TEF TEFM TEKT1 TEKT2 TEKT3 TEKT4 TELO2 TEN1 TENM2 TENT4A TENT4B TENT5A TENT5B TENT5D TEP1 TEPSIN TERB1 TERF2IP TERT TESC TESMIN TET1 TET2 TET3
TEX10 TEX12 TEX13C TEX14 TEX19 TEX26 TEX261 TEX264 TEX28 TEX29 TEX30 TEX54 TEX56P TF TFAM TFAP2A TFAP4 TFCP2L1 TFDP3 TFE3 TFEB TFF3 TFIP11 TFPI2 TFR2
TGFA TGFB1 TGFB1I1 TGFB3 TGFBI TGFBR3 TGFBR3L TGFBRAP1 TGIF1 TGIF2 TGIF2-RAB5IF TGOLN2 TGS1 TH THAP4 THAP5 THAP7 THAP8 THBD THBS1 THBS2 THBS3 THBS4 THEM4 THEM6
THEMIS2 THNSL1 THNSL2 THOC1 THOC2 THOC5 THOC6 THOC7 THOP1 THRB THSD4 THSD7A THSD7B THTPA THUMPD2 THY1 THYN1 TIAL1 TICAM1 TIE1 TIFA TIGAR TIGD1 TIGD2 TIGD6
TIGD7 TIMELESS TIMM10B TIMM13 TIMM17B TIMM21 TIMM23 TIMM23B TIMM29 TIMM44 TIMM50 TIMM8A TIMP1 TIMP2 TIMP3 TINAGL1 TINF2 TIPARP TIPE1 TIPIN TIRAP TJP2 TJP3 TK1 TK2
TKFC TKTL1 TKTL2 TLCD1 TLCD2 TLCD3A TLCD3B TLE1 TLE2 TLE3 TLE5 TLK1 TLN1 TLNRD1 TLR5 TLX1 TLX2 TLX3 TM2D2 TM2D3 TM7SF2 TM7SF3 TM9SF1 TMBIM4 TMBIM6
TMC4 TMC5 TMC6 TMC8 TMCC2 TMCO4 TMED1 TMED2 TMED4 TMED5 TMED8 TMED9 TMEFF2 TMEM101 TMEM105 TMEM106A TMEM106C TMEM107 TMEM109 TMEM11 TMEM114 TMEM116 TMEM120A TMEM120B TMEM121
TMEM121B TMEM123 TMEM127 TMEM128 TMEM129 TMEM130 TMEM131 TMEM132A TMEM132B TMEM132C TMEM132E TMEM134 TMEM135 TMEM138 TMEM141 TMEM145 TMEM147 TMEM14A TMEM14B TMEM14C TMEM150A TMEM161A TMEM164 TMEM167B TMEM168
TMEM170A TMEM171 TMEM175 TMEM176A TMEM176B TMEM177 TMEM178B TMEM179 TMEM179B TMEM18 TMEM183A TMEM184A TMEM185A TMEM186 TMEM187 TMEM190 TMEM200A TMEM200B TMEM200C TMEM201 TMEM203 TMEM204 TMEM210 TMEM213 TMEM214
TMEM215 TMEM216 TMEM217 TMEM220 TMEM221 TMEM222 TMEM223 TMEM225B TMEM229A TMEM229B TMEM230 TMEM231 TMEM232 TMEM233 TMEM235 TMEM237 TMEM240 TMEM242 TMEM243 TMEM247 TMEM248 TMEM25 TMEM250 TMEM254 TMEM255B
TMEM256 TMEM256-PLSCR3 TMEM258 TMEM259 TMEM26 TMEM263 TMEM265 TMEM266 TMEM269 TMEM278 TMEM33 TMEM35B TMEM39A TMEM39B TMEM41A TMEM42 TMEM44 TMEM50A TMEM50B TMEM51 TMEM52 TMEM54 TMEM59L TMEM60 TMEM61
TMEM62 TMEM63A TMEM63B TMEM63C TMEM64 TMEM65 TMEM68 TMEM69 TMEM74B TMEM79 TMEM80 TMEM86B TMEM87B TMEM88 TMEM89 TMEM9 TMEM91 TMEM92 TMEM94 TMEM95 TMEM97 TMEM9B TMF1 TMLHE TMOD4
TMPO TMPRSS12 TMPRSS2 TMPRSS5 TMPRSS6 TMPRSS9 TMSB15A TMSB15B TMSB4X TMTC1 TMTC2 TMUB1 TMX2 TMX3 TNC TNFAIP1 TNFAIP2 TNFAIP3 TNFAIP8 TNFRSF10A TNFRSF10C TNFRSF11A TNFRSF11B TNFRSF12A TNFRSF13B
TNFRSF13C TNFRSF14 TNFRSF18 TNFRSF19 TNFRSF1B TNFRSF25 TNFRSF4 TNFRSF8 TNFSF12 TNFSF13 TNFSF13B TNIK TNIP1 TNK1 TNK2 TNKS TNNC2 TNNI1 TNNI3 TNNT1 TNNT2 TNNT3 TNPO1 TNPO2 TNRC18
TNRC6A TNRC6B TNRC6C TNS1 TNS2 TNS3 TOB1 TOB2 TOE1 TOGARAM2 TOLLIP TOM1 TOMM22 TOMM34 TONSL TOP1 TOP1MT TOP2A TOP3A TOP3B TOPAZ1 TOR1A TOR1AIP1 TOR4A TOX2
TP53 TP53AIP1 TP53BP1 TP53BP2 TP53I11 TP53I13 TP53I3 TP53TG5 TP73 TPBG TPCN2 TPD52 TPD52L1 TPD52L2 TPGS2 TPI1 TPK1 TPM1 TPM2 TPM3 TPM4 TPO TPPP3 TPRG1L TPRN
TPSG1 TPST2 TPT1 TPTE TRA2A TRABD TRABD2B TRADD TRAF1 TRAF2 TRAF3 TRAF4 TRAF6 TRAF7 TRAK1 TRAK2 TRAM1 TRAM1L1 TRAM2 TRAP1 TRAPPC1 TRAPPC12 TRAPPC2 TRAPPC2B TRAPPC2L
TRAPPC3 TRAPPC9 TRBJ2-3 TRBJ2-4 TRBJ2-5 TRBJ2-6 TRBJ2-7 TRDMT1 TRERF1 TREX1 TREX2 TRH TRHDE TRIAP1 TRIB2 TRIB3 TRIL TRIM11 TRIM14 TRIM15 TRIM17 TRIM2 TRIM25 TRIM26 TRIM27
TRIM28 TRIM29 TRIM3 TRIM33 TRIM35 TRIM36 TRIM37 TRIM39 TRIM4 TRIM41 TRIM45 TRIM46 TRIM47 TRIM50 TRIM52 TRIM56 TRIM59 TRIM60 TRIM62 TRIM65 TRIM67 TRIM7 TRIM71 TRIM8 TRIM9
TRIML2 TRIO TRIOBP TRIP10 TRIP12 TRIP13 TRIP6 TRIT1 TRMT1 TRMT11 TRMT112 TRMT1L TRMT2A TRMT44 TRMT61A TRMT61B TRMU TRNAU1AP TRNT1 TROAP TRPC3 TRPC5 TRPC6 TRPM1 TRPM2
TRPM3 TRPM4 TRPM6 TRPT1 TRPV1 TRPV2 TRPV3 TRPV4 TRUB1 TRUB2 TSBP1 TSC2 TSC22D1 TSC22D2 TSC22D3 TSC22D4 TSEN2 TSEN34 TSEN54 TSG101 TSGA10 TSHR TSHZ3 TSLIG1 TSLIG3C
TSLP TSN TSNARE1 TSNAX TSNAX-DISC1 TSNAXIP1 TSPAN11 TSPAN15 TSPAN17 TSPAN2 TSPAN31 TSPAN32 TSPAN4 TSPAN7 TSPAN9 TSPEAR TSPO TSPOAP1 TSPYL2 TSPYL5 TSR1 TSR2 TSSC4 TSSK2 TSSK3
TSSK4 TSSK6 TST TSTD1 TSTD2 TSTD3P TTBK1 TTC14 TTC16 TTC19 TTC21A TTC21B TTC22 TTC23 TTC23L TTC28 TTC3 TTC31 TTC33 TTC34 TTC38 TTC39A TTC39C TTC4 TTC6
TTC7A TTC7B TTC9B TTF2 TTI1 TTI2 TTLL1 TTLL10 TTLL11 TTLL12 TTLL13 TTLL3 TTLL4 TTLL5 TTLL7 TTLL9 TTYH1 TTYH2 TTYH3 TUBA1B TUBA1C TUBA3C TUBA3D TUBA3E TUBA4A
TUBA4B TUBA8 TUBB TUBB2A TUBB2B TUBB4A TUBB4B TUBB8 TUBD1 TUBE1 TUBG1 TUBG2 TUBGCP2 TUBGCP3 TUBGCP4 TUBGCP6 TUFM TULP1 TULP3 TULP4 TUNAR TUSC2 TUT4 TUT7 TVP23A
TWF2 TWIST2 TWNK TXLNG TXN TXN2 TXNDC12 TXNDC15 TXNDC16 TXNDC17 TXNDC5 TXNRD1 TXNRD2 TYK2 TYMS TYSND1 TYW5 U2AF2 UACA UAP1 UAP1L1 UBA1 UBA2 UBA5 UBA52
UBAC1 UBAC2 UBALD1 UBAP1L UBAP2 UBB UBC UBE2A UBE2C UBE2D2 UBE2D3 UBE2D4 UBE2E3 UBE2F UBE2F-SCLY UBE2G2 UBE2I UBE2J1 UBE2J2 UBE2L3 UBE2L5 UBE2L6 UBE2M UBE2O UBE2Q1
UBE2Q2 UBE2R2 UBE2S UBE2U UBE2Z UBE3A UBE3B UBE3D UBE4B UBFD1 UBIAD1 UBL4A UBL7 UBN1 UBN2 UBOX5 UBQLN1 UBQLN2 UBR7 UBTD1 UBTF UBXN1 UBXN10 UBXN11 UBXN2A
UBXN4 UBXN6 UBXN7 UCHL5 UCK1 UCKL1 UCN2 UCP1 UCP2 UEVLD UFD1 UFL1 UFSP2 UGCG UGDH UGGT1 UGP2 UGT1A4 UHMK1 UHRF1 UHRF2 UIMC1 ULBP1 ULBP2 ULBP3
ULK1 ULK2 ULK3 ULK4 UMODL1 UMPS UNC119 UNC13B UNC13D UNC45A UNC50 UNC5A UNC5B UNC5C UNC5CL UNC80 UNC93B1 UNG UNK UNKL UPB1 UPF1 UPF3A UPK3B UPK3BL1
UPP1 UQCC2 UQCC4 UQCC5 UQCC6 UQCRC1 UQCRQ URB1 UROC1 USB1 USF1 USF2 USH1C USHBP1 USP10 USP11 USP13 USP14 USP16 USP2 USP20 USP21 USP22 USP24 USP27X
USP29 USP3 USP30 USP32 USP33 USP34 USP35 USP36 USP37 USP38 USP39 USP40 USP43 USP44 USP45 USP46 USP47 USP48 USP49 USP51 USP53 USP54 USP6 USP7 USPL1
UTP14A UTP18 UTP4 UTRN UTS2B UVRAG UVSSA VAC14 VAMP7 VANGL2 VAPA VARS1 VARS2 VASH1 VASH2 VASP VAT1 VAT1L VAV1 VAV2 VBP1 VCF2 VCL VCP VCPKMT
VDAC1 VDAC2 VDAC3 VDR VEGFA VEGFB VENTX VEZT VGF VGLL3 VGLL4 VHL VIM VIPAS39 VIPR1 VIPR2 VKORC1 VMA12 VMA21 VMA22 VMO1 VOPP1 VPS16 VPS26B VPS26C
VPS28 VPS33A VPS36 VPS37A VPS37D VPS45 VPS4A VPS4B VPS51 VPS52 VPS53 VPS8 VPS9D1 VRK3 VRTN VSIG10 VSIG10L VSIG2 VSIG8 VSIR VSTM2A VSTM2B VSTM5 VSX1 VTI1A
VTI1B VWA1 VWA3B VWA5B2 VWA8 VWC2 VWCE VWDE WAC WAPL WARS1 WAS WASF1 WASF2 WASHC2A WASHC2C WBP1 WBP1L WBP2 WBP2NL WBP4 WDCP WDFY4 WDHD1 WDR1
WDR11 WDR12 WDR13 WDR18 WDR20 WDR24 WDR25 WDR26 WDR27 WDR3 WDR31 WDR33 WDR35 WDR37 WDR38 WDR4 WDR41 WDR43 WDR44 WDR45 WDR47 WDR5 WDR55 WDR59 WDR6
WDR62 WDR70 WDR72 WDR73 WDR76 WDR81 WDR83 WDR83OS WDR86 WDR87 WDR88 WDR90 WDR91 WDR97 WEE1 WFDC1 WFDC2 WFIKKN1 WFIKKN2 WHAMM WHR1 WHRN WIF1 WIPI2 WIZ
WNK2 WNK3 WNK4 WNT1 WNT10A WNT10B WNT2 WNT3 WNT3A WNT5A WNT5B WNT6 WNT7A WNT7B WNT9A WRAP53 WRAP73 WSB1 WSCD1 WSCD2 WT1 WTAP WTIP WWC3 WWP2
XAGE3 XBP1 XG XIAP XKR4 XKR8 XKR9 XKRX XPC XPNPEP3 XPO1 XPOT XRCC1 XRCC3 XRCC6 XRN2 XYLB XYLT2 YAE1 YARS1 YBEY YBX2 YBX3 YEATS4 YES1
YIF1A YIF1B YIPF1 YIPF2 YIPF3 YIPF6 YJU2B YOD1 YPEL1 YPEL3 YPEL5 YTHDC2 YTHDF1 YTHDF2 YTHDF3 YWHAE YWHAH YWHAQ YY1 YY1AP1 ZAP70 ZBED1 ZBED10P ZBED11 ZBED4
ZBED5 ZBED8L ZBTB1 ZBTB16 ZBTB17 ZBTB20 ZBTB25 ZBTB26 ZBTB32 ZBTB33 ZBTB34 ZBTB35 ZBTB37 ZBTB4 ZBTB42 ZBTB44 ZBTB45 ZBTB46 ZBTB47 ZBTB48 ZBTB49 ZBTB7A ZBTB7B ZBTB7C ZBTB8B
ZBTB9 ZC2HC1A ZC2HC1C ZC3H10 ZC3H12A ZC3H12D ZC3H14 ZC3H18 ZC3H3 ZC3H4 ZC3H6 ZC3H7A ZC3HAV1 ZC4H2 ZCCHC12 ZCCHC14 ZCCHC17 ZCCHC18 ZCCHC2 ZCCHC24 ZCCHC3 ZCCHC4 ZCWPW1 ZCWPW2 ZDHHC1
ZDHHC11 ZDHHC11B ZDHHC13 ZDHHC14 ZDHHC15 ZDHHC16 ZDHHC17 ZDHHC21 ZDHHC22 ZDHHC23 ZDHHC24 ZDHHC3 ZDHHC4 ZDHHC6 ZDHHC8 ZDHHC9 ZEB1 ZER1 ZFAND2A ZFAND3 ZFAND5 ZFC3H1 ZFHX2 ZFHX4 ZFP1
ZFP14 ZFP28 ZFP30 ZFP36 ZFP36L1 ZFP36L2 ZFP37 ZFP62 ZFP69 ZFP69B ZFP82 ZFP90 ZFPL1 ZFPM1 ZFPM2 ZFR2 ZFTA ZFX ZFYVE21 ZFYVE28 ZG16B ZGPAT ZHX1 ZHX1-C8orf76 ZHX2
ZHX3 ZIC1 ZIC2 ZIC3 ZIC4 ZIC5 ZIK1 ZIM2 ZKSCAN2 ZKSCAN7 ZKSCAN8 ZMAT1 ZMIZ1 ZMIZ2 ZMYM2 ZMYM3 ZMYM5 ZMYND10 ZMYND12 ZMYND15 ZMYND19 ZNF10 ZNF100 ZNF101 ZNF114
ZNF12 ZNF132 ZNF135 ZNF14 ZNF140 ZNF141 ZNF142 ZNF146 ZNF148 ZNF155 ZNF169 ZNF174 ZNF177 ZNF18 ZNF180 ZNF181 ZNF182 ZNF184 ZNF185 ZNF200 ZNF202 ZNF212 ZNF213 ZNF219 ZNF221
ZNF222 ZNF224 ZNF225 ZNF226 ZNF227 ZNF23 ZNF230 ZNF232 ZNF233 ZNF234 ZNF235 ZNF236 ZNF24 ZNF248 ZNF250 ZNF260 ZNF263 ZNF264 ZNF266 ZNF267 ZNF273 ZNF274 ZNF276 ZNF277 ZNF28
ZNF280D ZNF282 ZNF283 ZNF287 ZNF292 ZNF3 ZNF30 ZNF302 ZNF316 ZNF319 ZNF32 ZNF320 ZNF322 ZNF324B ZNF329 ZNF331 ZNF334 ZNF33B ZNF343 ZNF346 ZNF347 ZNF354A ZNF354B ZNF354C ZNF362
ZNF367 ZNF382 ZNF384 ZNF385A ZNF385C ZNF395 ZNF396 ZNF397 ZNF398 ZNF407 ZNF41 ZNF410 ZNF414 ZNF418 ZNF419 ZNF420 ZNF423 ZNF425 ZNF428 ZNF436 ZNF439 ZNF44 ZNF442 ZNF444 ZNF446
ZNF449 ZNF45 ZNF451 ZNF454 ZNF461 ZNF468 ZNF469 ZNF470 ZNF471 ZNF473 ZNF48 ZNF480 ZNF483 ZNF485 ZNF488 ZNF490 ZNF496 ZNF497 ZNF500 ZNF503 ZNF507 ZNF510 ZNF511 ZNF511-PRAP1 ZNF512B
ZNF513 ZNF514 ZNF516 ZNF517 ZNF518A ZNF518B ZNF524 ZNF525 ZNF526 ZNF527 ZNF528 ZNF529 ZNF534 ZNF536 ZNF540 ZNF541 ZNF544 ZNF546 ZNF548 ZNF549 ZNF550 ZNF554 ZNF555 ZNF556 ZNF557
ZNF559 ZNF565 ZNF566 ZNF567 ZNF568 ZNF569 ZNF57 ZNF570 ZNF571 ZNF573 ZNF574 ZNF578 ZNF580 ZNF581 ZNF582 ZNF583 ZNF584 ZNF585B ZNF589 ZNF593 ZNF594 ZNF598 ZNF600 ZNF605 ZNF606
ZNF607 ZNF611 ZNF615 ZNF616 ZNF621 ZNF622 ZNF623 ZNF624 ZNF628 ZNF629 ZNF639 ZNF641 ZNF644 ZNF646 ZNF653 ZNF654 ZNF655 ZNF660 ZNF662 ZNF664 ZNF667 ZNF668 ZNF674 ZNF682 ZNF687
ZNF689 ZNF691 ZNF696 ZNF697 ZNF7 ZNF70 ZNF707 ZNF71 ZNF710 ZNF711 ZNF717 ZNF721 ZNF74 ZNF750 ZNF75A ZNF75D ZNF76 ZNF764 ZNF765 ZNF766 ZNF768 ZNF77 ZNF771 ZNF773 ZNF774
ZNF775 ZNF778 ZNF780A ZNF780B ZNF781 ZNF782 ZNF783 ZNF785 ZNF786 ZNF787 ZNF789 ZNF792 ZNF80 ZNF804B ZNF805 ZNF808 ZNF813 ZNF814 ZNF821 ZNF829 ZNF835 ZNF839 ZNF845 ZNF846 ZNF853
ZNF860 ZNF865 ZNF875 ZNF91 ZNF98 ZNHIT1 ZNRD2 ZNRF1 ZP1 ZPBP ZPBP2 ZRANB3 ZSCAN1 ZSCAN18 ZSCAN2 ZSCAN21 ZSCAN22 ZSCAN26 ZSCAN29 ZSCAN30 ZSCAN32 ZSCAN5A ZSWIM2 ZSWIM4 ZSWIM6
ZSWIM7 ZSWIM8 ZSWIM9 ZW10 ZXDC ZYX ZZEF1
